MYNN human tf ARCHS4 coexpression
Homo sapiens, Enrichr library ARCHS4 TFs Coexp

Set type: genes whose expression correlates most with the named gene across public RNA-seq samples
Resource: http://amp.pharm.mssm.edu/archs4

Genes (299):
ABCA5, AC004076.7, ACVR2A, AEBP2, AFG2B, AK6, ANAPC13, ANGEL2, ANP32E, AP3B1, AP5M1, ARF6, ARFIP1, ARV1, ASF1A, ATAD1, ATG5, BAG4, BARD1, BBS7, BCAS2, BCL10, BLZF1, BNIP3P5, BTF3L4,
BZW1, C18orf54, C1orf174, CACUL1, CALM2, CAPZA1, CAPZA2, CARMIL1, CBR4, CCNJP2, CCT8, CDK7, CEP95, CHMP5, CHURC1-FNTB, CNBP, CNOT7, CNOT9, COPS2, COPS8, COX8C, CRBN, CRIPTO, CRIPTO3, CSNK1A1,
CTD-2542C24.14, CUL2, CXADR, DAAM1, DCAF13, DCP2, DCUN1D1, DDIT3, DERL2, DLD, DNAJA1, DNAJA2, DNAJB9, DNAJC16, DNAJC25, DNAJC3, DNTTIP2, EEF1E1, EFCAB6, EIF1AD, EIF2S1, EIF2S3, EIF3M, EIF4E, EIF4EP2,
ELF2, ELOA, EMC4, ERCC6L2, ETNK1, EYA3, FAM234B, FAM76A, FARSB, GABRB3, GGPS1, GNAI3, GOLT1B, GPR22, GRK7, GSKIP, GTF2E1, HARBI1, HAT1, HBS1L, HERPUD1, HLA-DPB2, HNRNPA1L2, HNRNPC, HPGDS,
HSPA8P19, HSPE1-MOB4, IAH1, INTS12, KLHL7, LIN7C, LSM12, LSM5, LYSMD3, MAK16, MAPK1IP1L, MCOLN3, MDH1, MIER1, MITD1, MMADHC, MOB4, MORF4L1, MORF4L2, MOSPD1, MRPL13, MRPL3, MRPL32, MRPL42, MRPL47,
MRPL50, MRPS17, MTERF1, NAA15, NAA20, NAA25, NAT1, NDUFA5, NDUFA9, NDUFC2, NIF3L1, NOL11, NR6A1, NRAS, NT5DC3, NTAQ1, OCLN, OSTC, OTUD3, PAFAH1B2, PAK1IP1, PAN3, PARD6B, PARP2, PCDH11X,
PCNP, PDK1, PDXDC2P, PGGT1B, PGM3, PHACTR2, PHAX, PIAS1, POC1B, POTEB, PPAT, PPP1CB, PPP6R3, PRDX3, PRPF38A, PRPF39, PSMA2, PSMA3, PSMB5, PSMC6, PSMD10, PSMD12, PSMD14, PTBP2, PTEN,
PTPN4, PTTG1P1, PWP1, RAB18, RAB21, RAB33B, RAB3C, RAMAC, RANBP17, RAP2C, RARS1, RBBP4, RBM7, RCHY1, REXO2, RHNO1, RICTOR, RNF32, RNGTT, RO60, RP11-16E23.4, RP11-307P22.1, RP11-500M8.7, RP11-507K12.1, RP11-591L14.1,
RP11-611O2.3, RP11-64D22.1, RP11-80H18.3, RP4-635E18.9, RPF2, RRP15, RSPRY1, SAMD8, SAR1A, SAR1B, SBDSP1, SBNO1, SCG5, SCLT1, SDHCP4, SDHD, SEC22A, SEC31A, SET, SHOC2, SIKE1, SINHCAF, SKIL, SKP1, SLC25A26,
SLC30A7, SLC39A10, SMU1, SNW1, SNX24, SPRYD7, SRBD1, SRP19, SRP9, SRPRB, SRSF3, SRSF6, SRSF7, SSR1, STRN3, STT3A, SUB1, SUCLA2, SUMO1, TAF1A, TAF1B, TBL1XR1, TCERG1, TGDS, THRAP3,
THUMPD1, TIGAR, TMCO1, TMEM116, TMEM126B, TMEM14B, TMEM170A, TMEM209, TMEM33, TMEM41B, TMTC3, TOPORS, TOR1AIP2, TP53BP1, TPI1, TSN, TSPYL1, TVP23B, TXNDC9, TXNL1, UBA3, UBE2G1, UBE2N, UBE2V2, UBE2W,
UBE4A, UNC50, USP45, VDAC3, VSIG10, WDR75, XRRA1, YWHAZ, ZBED8, ZBTB43, ZBTB44, ZDHHC2, ZFX, ZNF140, ZNF254, ZNF281, ZNF451, ZNF550, ZNF614, ZNF714, ZNF814, ZNF84, ZNF845, ZZZ3
